insulin secretion (GO:0030073)
Danio rerio, FishEnrichr library GO Biological Process GeneRIF Predicted zscore

Set type: genes predicted for the term from their co-expression with genes already linked to it

Genes (55):
spi1b, abrab, gdnfa, pcdh15a, egr2b, ldb2a, gcgrb, rac2, mtf1, entpd1, tnfb, ponzr1, irf8, inpp5d, cyp21a2, cybb, slc4a1b, cxcl11.8, pth4, elovl5, cyp19a1a, wasb, abcc5, aicda, mthfd1a,
avpr1ab, lyn, cxcr2, mul2, egfra, draxina, nr5a1a, rgs4, lgr4, hsp90aa1.2, ly86, ifng1r, tnfrsf1a, hsp70.3, cap2, syk, mef2cb, scube1, hcrt, grna, havcr1, LOC100149700, twsg1a, scinlb, asic1a,
mboat4, fgf23, tfpi2, tgfb1a, mpeg1.1
